# olfactory bulb interneuron development (GO:0021891)

Organism: Homo sapiens
Source: miEAA, GO Annotations indirect mature

microRNAs (40):
- hsa-let-7c-3p
- hsa-miR-1277-5p
- hsa-miR-145-5p
- hsa-miR-154-3p
- hsa-miR-154-5p
- hsa-miR-155-5p
- hsa-miR-16-5p
- hsa-miR-183-3p
- hsa-miR-186-5p
- hsa-miR-190a-3p
- hsa-miR-21-5p
- hsa-miR-218-5p
- hsa-miR-26a-5p
- hsa-miR-26b-5p
- hsa-miR-30a-5p
- hsa-miR-33a-3p
- hsa-miR-342-5p
- hsa-miR-374a-5p
- hsa-miR-3924
- hsa-miR-4307
- hsa-miR-4427
- hsa-miR-4452
- hsa-miR-4635
- hsa-miR-4680-3p
- hsa-miR-4731-3p
- hsa-miR-4762-3p
- hsa-miR-4801
- hsa-miR-487b-3p
- hsa-miR-5011-5p
- hsa-miR-514a-3p
- hsa-miR-514b-3p
- hsa-miR-516a-3p
- hsa-miR-5187-3p
- hsa-miR-526b-5p
- hsa-miR-578
- hsa-miR-6083
- hsa-miR-624-3p
- hsa-miR-6844
- hsa-miR-8084
- hsa-miR-92a-3p
